Organism: Homo sapiens
Source: miEAA, GO Annotations indirect mature

microRNAs (10):
- hsa-let-7b-5p
- hsa-let-7c-5p
- hsa-miR-1-3p
- hsa-miR-125b-5p
- hsa-miR-296-3p
- hsa-miR-324-3p
- hsa-miR-335-5p
- hsa-miR-615-3p
- hsa-miR-744-5p
- hsa-miR-877-5p

microRNA set: citrate secondary active transmembrane transporter activity (GO:0071913)
